Gene set: DCC
Species: Homo sapiens
Database: Harmonizome dataset MSigDB Cancer Gene Co-expression Modules
Description: DCC netrin 1 receptor. This gene encodes a netrin 1 receptor. The transmembrane protein is a member of the immunoglobulin superfamily of cell adhesion molecules, and mediates axon guidance of neuronal growth cones towards sources of netrin 1 ligand. The cytoplasmic tail interacts with the tyrosine kinases Src and focal adhesion kinase (FAK, also known as PTK2) to mediate axon attraction. The protein partially localizes to lipid rafts, and induces apoptosis in the absence of ligand. The protein functions as a tumor suppressor, and is frequently mutated or downregulated in colorectal cancer and esophageal carcinoma. [provided by RefSeq, Oct 2009] (NCBI Entrez Gene Database, 1630)
Link: http://www.broadinstitute.org/gsea/msigdb/cards/MORF_DCC
Set type: co-expressed gene
Association: gene-gene associations by co-expression of genes across collections of microarray samples
Measurement: gene expression by microarray or RNA-seq

Genes (112):
ADAM7, ADGRB3, AKAP4, AKAP5, AKR1D1, ANGPTL7, AP4E1, ARK2N, ART3, ASTN1, ATG4B, ATRNL1, AVPR1A, BAAT, BMPER, BMPR2, BRDT, CASQ2, CBLIF, CHRNA3, COCH, CRISP1, CRISP2, CST5, CUL3,
CXCL6, DCAF4, DCC, DFFB, DKFZP586K1520, DMP1, DOC2A, DZIP1, EIF2B1, EPHA7, FAM13C, FOXN2, FRK, GABRA6, GCNT2, GK2, GLDC, GNA12, GPR176, GPR4, GRM8, HCG4, HDAC9, HOXD9, HSD17B2,
IFNA4, IFNAR1, IFT88, IL9, IPO8, IREB2, IRGC, KALRN, KRT37, LCAT, LCMT2, LCT, LRRTM2, MINAR1, MLLT3, MPPED2, MTRF1L, MYH7, MYT1, ODF2, OPHN1, ORC4, OSGIN2, PDCL, PPP6R2,
PRORP, PSMD4P1, PTPRJ, RBM17, RETREG1, RFPL1S, RFPL3S, RFX1, RFXAP, RPGRIP1, RPGRIP1L, SERPINC1, SLCO1B1, SLCO2A1, SLITRK2, SMG7-AS1, SPAG8, SSX2IP, ST8SIA4, STARD13, TAF4, TBC1D12, TBC1D31, TCF15, TNFSF11,
TNNI2, TPH1, TRIM9, TRPC3, TTF1, UGT2B4, VPS41, WIPF1, ZNF10, ZNF154, ZNF177, ZNF264
